# regulation of lysosomal protein catabolic process

Organism: Bos taurus
Source: Gene Ontology annotations
Aspect: biological process
Evidence codes: IEA electronic annotation

Any process that modulates the frequency, rate or extent of lysosomal protein catabolic process.

Genes annotated directly (1):
- ATP13A2 (ATPase cation transporting 13A2): involved in, IEA

Further genes annotated to more specific terms (5):
LAPTM4B LAPTM5 LDLR LRP1 MARCHF2

Identifier: GO:1905165
Synonyms: regulation of cellular protein breakdown in lysosome; regulation of cellular protein catabolic process in lysosome; regulation of cellular protein catabolism in lysosome; regulation of cellular protein degradation in lysosome; regulation of lysosomal protein catabolism; regulation of lysosomal protein degradation
Parent terms: is a regulation of protein catabolic process in the vacuole
Regulates: regulates lysosomal protein catabolic process
Child terms with annotated genes: negative regulation of lysosomal protein catabolic process (1); positive regulation of lysosomal protein catabolic process (4)
